unc-39 (Homeobox protein unc-39)
Caenorhabditis elegans, ChIP-Atlas target genes

Method: ChIP-seq peaks within 5 kb of the transcription start site, averaged over public experiments; at most 1,000 genes are listed

Genes ranked by mean peak score (428):
F52G2.3, dnc-6, Y54E10A.10, lgx-1, C54G7.1, clc-22, Y14H12A.1, 2L52.1, pef-1, fbxa-55, ZK1025.8, ZK1025.2, frm-5.2, nlp-46, lgmn-1, T28H10.2, cTel55X.1, set-15, nhr-104, R11E3.1, npr-30, fbxa-6, cTel54X.2, nas-6, nhr-259,
idpp-2, ssp-36, msp-79, fbxa-169, C31C9.9, prhg-1, nhr-244, C55C3.8, gei-1, Y48D7A.1, Y41G9A.6, nlp-56, Y57G11C.8, Y57G11C.1130, wve-1, R06C1.4, C24H10.4, C24H10.3, Y50D4B.2, pot-3, vha-7, C26H9A.3, Y46G5A.39, srv-22, srv-21,
srv-19, B0403.6, srt-28, C24B9.3, nas-30, vha-19, Y55H10A.2, sri-63, btb-17, F39E9.14, trf-2, hex-5, H19J13.2, C04B4.6, C04B4.1, nsph-3.1, Y69E1A.1, Y43F8B.2, asna-1, unc-30, best-2, B0564.2, srg-34, Y80D4G.2, R13A5.11,
lgc-26, Y73F4A.2, Y73F4A.1, srsx-25, Y62E10A.3, W02A2.8, ule-5, Y62H9A.8, Y62H9A.7, str-222, str-221, Y46H3D.1, egas-3, egas-1, col-42, srh-209, Y51A2B.9, Y51A2B.16, haf-7, fbxb-99, Y8A9A.2, clec-9, fbxa-190, F56C3.7, tbx-38,
srd-74, C24H11.5, C24H11.2, C24H11.1, srxa-8, srd-43, srd-42, ZK1086.3, ZK1086.2, cyp-33C9, Y73C8C.4, Y106G6E.4, Y102F5A.1, fbxc-23, csp-1, csc-1, Y49G5A.1, tyr-5, txt-14, Y51A2D.13, alg-2, Y34F4.3, clc-23, stha-3, Y119C1B.3,
Y7A5A.7, pudl-1, Y54G2A.48, ZC334.7, Y71A12B.12, fbxa-75, fbxa-28, nas-29, F58A6.5, F58A6.1, pudl-2, clec-80, fbxa-35, ttr-17, gst-11, vep-2, sre-47, Y39G8B.13, Y39G8B.10, mpz-6, arrd-2, Y51B9A.6, Y51B9A.5, Y39G8B.9, clec-47,
che-10, Y14H12B.2, Y14H12B.1, plep-1, nxnr-1, Y81B9A.2, Y81B9A.1, dbd-18, srz-32, grd-3, grd-13, C04C3.7, Y20C6A.4, tmed-13, acr-25, Y73B6BL.27, tbb-4, memb-1, pes-10, lgc-35, cpn-3, mrpl-55, dpm-1, Y66H1A.8, madd-2,
snf-7, ZK1010.8, ZK1010.10, srz-9, fbxa-208, ccm-2, lec-4, gmeb-3, fbxa-77, fbxa-76, srbc-27, T27C5.10, Y97E10AL.1, Y119C1B.11, srb-16, ceh-76, srj-6, srh-246, srh-245, acd-5, F31F4.17, vet-6, nlp-55, idpb-3, C04G6.6,
C04G6.2, C04G6.13, idpb-1, sdz-19, Y61B8B.3, Y51B9A.7, F31E9.6, str-66, efhc-1, Y57G11C.51, H09F14.1, C44F1.1, clec-50, clec-49, W04E12.9, Y46G5A.28, glr-5, ZC178.2, msp-51, msp-113, ZK354.7, ZK354.6, Y75D11A.6, clec-146, K08E7.8,
K08E7.6, natb-1, ugt-24, C49A9.6, C49A9.5, C49A9.10, M01E5.2, ets-10, cka-2, C52B9.19, clec-135, C16A11.7, Y95D11A.1, Y81B9A.3, clec-223, clec-222, ZK380.2, mys-2, nst-1, mrpl-10, cct-4, Y54G2A.50, H03A11.2, C01A2.1, mihp-1,
tir-1, Y53G8AR.1, Y23H5B.8, Y23H5B.3, K08D8.6, K08D8.12, K08D8.11, K08D8.1, thoc-5, rgs-8.2, rgs-8.1, fbxa-41, fbxa-40, Y58A7A.2, fbxa-221, elk-2, W05H12.4, arrd-1, T04B8.5, Y58A7A.1, pqn-21, Y97E10AR.2, tasp-1, rnf-113, hpl-2,
dpy-28, K01G5.10, Y102A11A.1, nas-28, str-52, srbc-20, F22F7.12, C45H4.21, C45H4.13, K09E9.4, Y47H10A.5, Y47H10A.4, Y47H10A.3, unc-39, srv-14, C53C11.4, pes-2.2, pes-2.1, fezf-1, Y38H8A.12, Y41E3.19, Y41E3.13, Y32H12A.1, lagr-1, snt-5,
ceh-90, R12A1.3, unc-87, T04B8.1, glb-11, cutl-18, Y1A5A.1, T03F7.7, C36E8.6, str-176, oat-1, BE0003N10.6, fbxo-11.2, Y95D11A.5, pck-2, R11A5.6, scrm-2, ZK1053.2, ZK1053.1, valv-1, unc-82, Y75B7B.2, Y75B7B.1, atx-2, ecps-1,
Y60A9.3, nssp-40, Y73B6BL.270, stim-1, sre-23, nol-16, gei-4, fitm-2, ZK265.7, anoh-1, ZK380.6, Y43F4A.4, Y43F4A.3, ZC190.10, scl-15, str-115, tcab-1, apg-1, ZC581.3, ZC581.10, T13G4.4, T13G4.1, C46H3.1, Y57E12B.4, oac-12,
mom-1, mogs-1, lev-9, irld-1, hrg-5, hrg-4, glrx-3, cest-16, alh-3, srg-45, frm-7, F55C5.17, C18B12.4, srbc-24, sms-2, idpc-1, F55G7.5, F55G7.3, F44E5.5, F44E5.4, C04A11.5, C04A11.2, C04A11.1, sys-1, his-68,
his-67, alg-5, lag-1, cpi-1, clec-163, K08B4.7, clec-175, oac-58, fbxa-214, nspc-15, nspc-14, Y32F6A.5, F19H6.6, F19H6.5, srdf-2.1, scl-19, nspa-10, asp-19, asp-18, Y59H11AM.4, Y59H11AM.1, W04G3.11, W02H3.3, nspc-20, nspc-19,
nspc-18, nspc-17, nspc-16, F55A11.7, F55A11.6, F55A11.11, fbxa-222, Y57G11C.36, ifbp-1, srx-125, srg-46, F32H5.4, srt-22, nhr-291, nhr-247, nhr-246, lys-10, his-34, his-33, his-32, his-31, his-30, his-29, nssp-43, lact-1,
grd-7, Y73B3A.4, F46H5.2
